IRX5 human tf ARCHS4 coexpression
Homo sapiens, Enrichr library ARCHS4 TFs Coexp

Set type: genes whose expression correlates most with the named gene across public RNA-seq samples
Resource: http://amp.pharm.mssm.edu/archs4

Genes (299):
RP11-478B9.2 RNF39 XPO6P1 RHPN1 AQP6 PATZ1 RPL34P18 TCAF1 ABCC5 SULF2 CRIP2 IRS1 XG ESR1 CSNK1E INHBB KLK8 SEMA3C SSH1 ABCA12 CLCC1 LURAP1L SRGAP3 LRTOMT MAN1B1
MYO5C LRATD2 ATP8A2P1 NCAPGP1 KMT5A ANKRD20A3P RP11-1084A12.1 CACNB3 SEMA3F USP50 GIPC1 PBX1 AKT1 CDKN1B ZG16B PLK2 PCGF2 RECQL4 IRX1 RPSAP75 CYB561 WNT7A HEATR6 PRAMEF5 HIPK2
PRLR ANXA9 SLC39A6 BICDL2 RGL2 WDR90 KRT8 TACSTD2 TDRD10 MLLT1 TAF4 HOXC9 NPAS3 SYT12 VTCN1 DOCK6 TFAP2C PTPRF LEUTX SLC35E3 ARHGAP39 HNRNPCL3 PTAR1 TOP1 ERBB3
KRT19 STARD10 SPTSSB TBC1D9 PLXNA3 PRAMEF9 ANKRD62P1 SLTM RUMY2 GALNT6 TRIM37 SH3GLB2 EMP2 JUP RP1-99E18.2 BRD4 SLC2A4RG DUXB HMGN1P2 TAS2R13 ANKRD35 TFAP2A ULK1 CNOT12 CRABP2
PIK3R3 MAU2 RP11-109N23.6 PLXNB1 SRPK2P1 SAPCD2 PAK4 RGMA NECTIN4 XBP1 PPP1R37 IGSF3 DDR1 HES4 CAMSAP3 ABCC11 PLXNB2 ADIPOR2 MAB21L2 CASZ1 BTBD9 NBPF6 CTBP2 SKOR1 EFNA1
GATA3 FOXA1 EN2 DCLRE1B KRT80 ATP6V1B1 AUTS2 TBX19 FASN RHOD CNKSR1 APPBP2 TMEM184A BCAM ARHGAP8 CA12 NCOA3 RHOV RP11-382J24.2 AC005077.8 DLG5 SACK1H MUC1 ESRP2 GALNT16
HID1 PIK3R2 LLGL2 GSE1 KAZALD1 MROH6 METRN CENPB MTA1 FOXN4 SLC19A2 HOXC11 GABPB1 ANKRD20A2P SERBP1P3 PCDHGB6 MLPH EPHB3 SREBF1 CBX4 RP1-308E4.1 DVL3 RTN4RL1 BARX2 ADGRG1
KAT6A CCND1 ZSCAN18 ARHGAP32 RPL9P29 EPN3 CLDN4 CTD-2510F5.6 RPSAP41 PROM2 LMX1B SLC9A2 BCAS3 HOXC6 PCDH8 RHBDF1 TAOK3 USP32 GPHRA PEA15 PRR11 RP11-456N14.6 IRX2-DT CELSR1 LMX1A
SCRIB PPM1D KRT18 CACNG4 EPS8L1 PRSS22 ZNF735 MSI2 RAD21 FAM234A CRACR2B GRHL2 TMEM132A RP11-93K22.1 HBZP1 NPDC1 DYNLL2 KIF16B SSH3 FAM86MP HES5 GTSE1 TFF1 ARPIN CTTNBP2NL
CIMIP2A NPM1P4 NPFF ARHGAP19-SLIT1 WBP4 RPS6KB1 PHB1P5 ZNF512B TRPS1 IER5L RP11-341D18.2 STC2 HOXC13 TOP2A RP13-685P2.7 ALDH3B2 AZGP1 ADAM15 CEP170B EVPL CLASP2 NPIPA3 HDGF NHSL3 ZNF217
IGF2BP2 AGRN PIEZO1 HSPB1 SLC25A5P1 SYTL2 RP11-257K9.8 CLK2 IGDCC3 ANKRD30A CDH1 PPDPF FJX1 RP4-633I8.3 IQUB COQ4 SOX9 BRIP1 STAC2 CDK20 ALMS1P1 SCUBE2 ASPM CELSR2 EHF
PSMD6 NUCKS1 NBPF10 AC008753.3 DUSP16 CENPF IQANK1 ZNF768 CHD4 CASKIN2 IRX2 CYP51A1P2 SMARCD2 SPDEF CNTFR NBPF14 GREB1 UBXN2A DPY19L1P1 PEDS1 SLC25A24P1 PYGO1 GFRA1 NES
